Organism: Homo sapiens
Source: Harmonizome dataset Pathway Commons Protein-Protein Interactions
Set type: interacting protein
Association: protein-protein associations from low-throughput or high-throughput protein-protein interaction data
Measurement: association by data aggregation

Genes (139):
ADRA1B, AGA, AHSG, ALB, AMPD3, AP1M1, AP4E1, APOA1, APOA2, APOA4, APOC1, APOC2, APOC3, APOE, ATM, AURKB, BBC3, CABLES1, CACNA1I, CAMTA1, CDC45, CDCP1, CEP44, CFB, CFD,
CFH, CHKB, CHMP1B, CLCA2, CNOT1, CRB1, CROT, CST3, DCC, DCD, DDB1, DERL1, DGKG, DICER1, DMD, ELAVL1, EXOC6, F2, F7, FGA, FN1, GABBR1, GARIN5B, GAS2L3, GCN1,
GFAP, GJC2, GRAP2, GSN, HBA2, HECW2, HNF4A, HP, HPX, IGDCC4, IGHG1, IGKC, IST1, ITGA2, ITGB5, ITIH1, JARID2, KCNMA1, KIAA0232, KLK3, KRT1, KRT10, KRT13, KRT14, KRT16,
KRT5, KRT6A, KRT6B, KRT9, LAT, LDB3, MIA2, MYL4, MYLK3, NCOA3, NLRC4, NPHS1, NRF1, OBSL1, ONECUT1, OR2T6, OR3A2, OR8D2, PALB2, PCDH1, PCED1B, PDE4B, PDZRN4, PEG3, PF4V1,
PHC3, PLA2G4F, PLAG1, PPBP, PRSS1, PRSS3, QTRT2, RANBP2, RANBP3, RESF1, RLF, RTN1, RYR2, SACS, SCAF1, SCN5A, SERPING1, SETX, SGO2, SH3BP5, SLA2, SLC1A5, SLC25A13, SLC9A8, SORBS3,
SPATA31A7, SSNA1, ST13, THRAP3, TIAM1, TLN2, TRAPPC11, TSC22D1, TTN, TTPAL, TTR, VCP, ZNF232, ZNF292

Gene list: SPAST
spastin. This gene encodes a member of the AAA (ATPases associated with a variety of cellular activities) protein family. Members of this protein family share an ATPase domain and have roles in diverse cellular processes including membrane trafficking, intracellular motility, organelle biogenesis, protein folding, and proteolysis. The encoded ATPase may be involved in the assembly or function of nuclear protein complexes. Two transcript variants encoding distinct isoforms have been identified for this gene. Other alternative splice variants have been described but their full length sequences have not been determined. Mutations associated with this gene cause the most frequent form of autosomal dominant spastic paraplegia 4. [provided by RefSeq, Jul 2008] (NCBI Entrez Gene Database, 6683)
Link: http://www.ncbi.nlm.nih.gov/gene/6683
